Organism: Mus musculus
Source: TargetScan Mouse
Method: predicted from conserved seed matches in 3' UTRs; 8mer sites are usually the strongest, then 7mer-m8 and 7mer-A1

Predicted targets whose best site is 7mer-1a (46):
- Esrrg (estrogen-related receptor gamma)
- Kras (Kras proto-oncogene, GTPase)
- Cdk17 (cyclin dependent kinase 17)
- Crebrf (CREB3 regulatory factor)
- Dnajc16 (DnaJ heat shock protein family (Hsp40) member C16)
- Syt1 (synaptotagmin I)
- Fubp1 (far upstream element (FUSE) binding protein 1)
- Crk (Crk proto-oncogene, adaptor protein)
- Alkbh5 (alkB homolog 5, RNA demethylase)
- Arhgap19 (Rho GTPase activating protein 19)
- Cd38 (CD38 antigen)
- Prdm11 (PR domain containing 11)
- Nlgn1 (neuroligin 1)
- Zfp207 (zinc finger protein 207)
- Socs6 (suppressor of cytokine signaling 6)
- Adcy9 (adenylate cyclase 9)
- Ikzf3 (IKAROS family zinc finger 3)
- Pde10a (phosphodiesterase 10A)
- Rgl1 (ral guanine nucleotide dissociation stimulator,-like 1)
- Luc7l3 (LUC7-like 3 (S. cerevisiae))
- Plekha7 (pleckstrin homology domain containing A7)
- Ppargc1a (peroxisome proliferative activated receptor, gamma, coactivator 1 alpha)
- Pak3 (p21 (RAC1) activated kinase 3)
- Trib2 (tribbles pseudokinase 2)
- Rfx3 (regulatory factor X, 3 (influences HLA class II expression))
- Dnajb9 (DnaJ heat shock protein family (Hsp40) member B9)
- Brwd3 (bromodomain and WD repeat domain containing 3)
- Plag1 (pleiomorphic adenoma gene 1)
- AI597479 (expressed sequence AI597479)
- Smc3 (structural maintenance of chromosomes 3)
- Tmem260 (transmembrane protein 260)
- Med14 (mediator complex subunit 14)
- 2200002D01Rik (RIKEN cDNA 2200002D01 gene)
- Gm6133 (predicted gene 6133)
- Dennd5b (DENN domain containing 5B)
- Cdon (cell adhesion associated, oncogene regulated)
- Pggt1b (protein geranylgeranyltransferase type I, beta subunit)
- Ank3 (ankyrin 3, epithelial)
- Pitx2 (paired-like homeodomain transcription factor 2)
- Rbms1 (RNA binding motif, single stranded interacting protein 1)
- Ets1 (Ets proto-oncogene 1, transcription factor)
- Bicd2 (BICD cargo adaptor 2)
- Sox5 (SRY (sex determining region Y)-box 5)
- Ccar1 (cell division cycle and apoptosis regulator 1)
- Klhl2 (kelch-like 2, Mayven)
- Lgr4 (leucine-rich repeat-containing G protein-coupled receptor 4)

Predicted targets whose best site is 7mer-m8 (114):
- Fli1 (Fli1 proto-oncogene, ETS transcription factor)
- Myo7a (myosin VIIA)
- Cbx4 (chromobox 4)
- Timm8a1 (translocase of inner mitochondrial membrane 8A1)
- St6galnac3 (ST6 (alpha-N-acetyl-neuraminyl-2,3-beta-galactosyl-1,3)-N-acetylgalactosaminide alpha-2,6-sialyltransferase 3)
- Siah1b (siah E3 ubiquitin protein ligase 1B)
- Zbtb5 (zinc finger and BTB domain containing 5)
- Csrnp1 (cysteine-serine-rich nuclear protein 1)
- Rsf1 (remodeling and spacing factor 1)
- Mcl1 (myeloid cell leukemia sequence 1)
- Lrrc8a (leucine rich repeat containing 8A VRAC subunit A)
- Ptprf (protein tyrosine phosphatase receptor type F)
- Nags (N-acetylglutamate synthase)
- Max (Max protein)
- Csrnp3 (cysteine-serine-rich nuclear protein 3)
- Tgfbr3 (transforming growth factor, beta receptor III)
- Cfap65 (cilia and flagella associated protein 65)
- Mustn1 (musculoskeletal, embryonic nuclear protein 1)
- Dlg1 (discs large MAGUK scaffold protein 1)
- Rbm26 (RNA binding motif protein 26)
- Gng3 (guanine nucleotide binding protein (G protein), gamma 3)
- Zhx3 (zinc fingers and homeoboxes 3)
- Slc43a2 (solute carrier family 43, member 2)
- Gdf11 (growth differentiation factor 11)
- Gxylt1 (glucoside xylosyltransferase 1)
- Flrt3 (fibronectin leucine rich transmembrane protein 3)
- Dip2b (disco interacting protein 2 homolog B)
- Bcl2l2 (BCL2-like 2)
- 1700025G04Rik (RIKEN cDNA 1700025G04 gene)
- Rfx5 (regulatory factor X, 5 (influences HLA class II expression))
- Slc39a10 (solute carrier family 39 (zinc transporter), member 10)
- Pten (phosphatase and tensin homolog)
- Dynll2 (dynein light chain LC8-type 2)
- Fhip1b (FHF complex subunit HOOK interacting protein 1B)
- Ing5 (inhibitor of growth family, member 5)
- Elp4 (elongator acetyltransferase complex subunit 4)
- Lvrn (laeverin)
- Fgf1 (fibroblast growth factor 1)
- Grb7 (growth factor receptor bound protein 7)
- Celsr2 (cadherin, EGF LAG seven-pass G-type receptor 2)
- Tbl1xr1 (Tbl1x/y related 1)
- Glmp (glycosylated lysosomal membrane protein)
- Cd47 (CD47 antigen (Rh-related antigen, integrin-associated signal transducer))
- Camk2n2 (calcium/calmodulin-dependent protein kinase II inhibitor 2)
- Map1a (microtubule-associated protein 1 A)
- Dusp7 (dual specificity phosphatase 7)
- Calm1 (calmodulin 1)
- Zfp365 (zinc finger protein 365)
- Son (Son DNA binding protein)
- Ing1 (inhibitor of growth family, member 1)
- Siah1a (siah E3 ubiquitin protein ligase 1A)
- En2 (engrailed 2)
- Ino80d (INO80 complex subunit D)
- Rnf222 (ring finger protein 222)
- Kmt2a (lysine (K)-specific methyltransferase 2A)
- Cxxc4 (CXXC finger 4)
- Ubp1 (upstream binding protein 1)
- Irf2bpl (interferon regulatory factor 2 binding protein-like)
- Brpf1 (bromodomain and PHD finger containing, 1)
- Slc10a6 (solute carrier family 10 (sodium/bile acid cotransporter family), member 6)
- Fchsd2 (FCH and double SH3 domains 2)
- Dixdc1 (DIX domain containing 1)
- Zfp385b (zinc finger protein 385B)
- Abca1 (ATP-binding cassette, sub-family A member 1)
- Acp2 (acid phosphatase 2, lysosomal)
- Pdap1 (PDGFA associated protein 1)
- Tpm2 (tropomyosin 2, beta)
- Ywhaz (tyrosine 3-monooxygenase/tryptophan 5-monooxygenase activation protein, zeta polypeptide)
- Kcnq5 (potassium voltage-gated channel, subfamily Q, member 5)
- Etv6 (ets variant 6)
- Slc9a7 (solute carrier family 9 (sodium/hydrogen exchanger), member 7)
- Taok2 (TAO kinase 2)
- Stmn1 (stathmin 1)
- Dele1 (DAP3 binding cell death enhancer 1)
- Col25a1 (collagen, type XXV, alpha 1)
- Plau (plasminogen activator, urokinase)
- Il18rap (interleukin 18 receptor accessory protein)
- Krr1 (KRR1 small subunit processome component)
- Nrip1 (nuclear receptor interacting protein 1)
- Kcnc2 (potassium voltage gated channel, Shaw-related subfamily, member 2)
- Pcif1 (phosphorylated CTD interacting factor 1)
- Mmp16 (matrix metallopeptidase 16)
- Map3k3 (mitogen-activated protein kinase kinase kinase 3)
- Nufip2 (nuclear FMR1 interacting protein 2)
- Cnbp (cellular nucleic acid binding protein)
- Fhdc1 (FH2 domain containing 1)
- Caprin1 (cell cycle associated protein 1)
- Gpr27 (G protein-coupled receptor 27)
- Hipk2 (homeodomain interacting protein kinase 2)
- Dcun1d2 (defective in cullin neddylation 1 domain containing 2)
- D430041D05Rik (RIKEN cDNA D430041D05 gene)
- Dmxl2 (Dmx-like 2)
- Pcdh1 (protocadherin 1)
- Srsf6 (serine and arginine-rich splicing factor 6)
- Chtf8 (CTF8, chromosome transmission fidelity factor 8)
- Calb1 (calbindin 1)
- Pikfyve (phosphoinositide kinase, FYVE type zinc finger containing)
- Tctn1 (tectonic family member 1)
- Helz (helicase with zinc finger domain)
- Dio2 (deiodinase, iodothyronine, type II)
- Plch1 (phospholipase C, eta 1)
- Gm10742 (predicted gene 10742)
- Ccdc28a (coiled-coil domain containing 28A)
- Phf6 (PHD finger protein 6)
- Mmp14 (matrix metallopeptidase 14 (membrane-inserted))
- Cdc50a (cell division cycle 50 P4-ATPase accessory subunit A)
- Cadm1 (cell adhesion molecule 1)
- Dyrk1a (dual-specificity tyrosine phosphorylation regulated kinase 1a)
- Rora (RAR-related orphan receptor alpha)
- Stx16 (syntaxin 16)
- Rc3h2 (ring finger and CCCH-type zinc finger domains 2)
- Jmy (junction-mediating and regulatory protein)
- Ankfy1 (ankyrin repeat and FYVE domain containing 1)
- Dimt1 (DIM1 rRNA methyltransferase and ribosome maturation factor)

Predicted targets whose best site is 8mer (73):
- Prr14l (proline rich 14-like)
- Gm6658 (predicted gene 6658)
- Slc35g1 (solute carrier family 35, member G1)
- 4933415A04Rik (RIKEN cDNA 4933415A04 gene)
- Klhl15 (kelch-like 15)
- Sos2 (SOS Ras/Rho guanine nucleotide exchange factor 2)
- Ppp2r5c (protein phosphatase 2, regulatory subunit B', gamma)
- Ip6k2 (inositol hexaphosphate kinase 2)
- Adamtsl3 (ADAMTS-like 3)
- Arhgef12 (Rho guanine nucleotide exchange factor 12)
- E2f6 (E2F transcription factor 6)
- Mapk10 (mitogen-activated protein kinase 10)
- Fam78b (family with sequence similarity 78, member B)
- Igfbp5 (insulin-like growth factor binding protein 5)
- Slc4a9 (solute carrier family 4, sodium bicarbonate cotransporter, member 9)
- Zyx (zyxin)
- Adam19 (ADAM metallopeptidase domain 19)
- Ctdspl2 (CTD small phosphatase like 2)
- Hnrnpul2 (heterogeneous nuclear ribonucleoprotein U-like 2)
- Lamc2 (laminin, gamma 2)
- Btrc (beta-transducin repeat containing protein)
- Heg1 (heart development protein with EGF-like domains 1)
- Igf2bp1 (insulin-like growth factor 2 mRNA binding protein 1)
- Tgfb2 (transforming growth factor, beta 2)
- Clock (clock circadian regulator)
- Sstr4 (somatostatin receptor 4)
- Fndc4 (fibronectin type III domain containing 4)
- Kdm7a (lysine (K)-specific demethylase 7A)
- Taok1 (TAO kinase 1)
- Nova1 (NOVA alternative splicing regulator 1)
- Slc39a5 (solute carrier family 39 (metal ion transporter), member 5)
- Sytl5 (synaptotagmin-like 5)
- Runx1t1 (RUNX1 translocation partner 1)
- Tafa2 (TAFA chemokine like family member 2)
- Plxnc1 (plexin C1)
- Hoxd13 (homeobox D13)
- Plagl2 (pleiomorphic adenoma gene-like 2)
- Mycn (Mycn proto-oncogene, bHLH transcription factor)
- Gpr26 (G protein-coupled receptor 26)
- Spata7 (spermatogenesis associated 7)
- Kit (Kit proto-oncogene receptor tyrosine kinase)
- Pigh (phosphatidylinositol glycan anchor biosynthesis, class H)
- Kbtbd7 (kelch repeat and BTB (POZ) domain containing 7)
- Fam229b (family with sequence similarity 229, member B)
- Ap2m1 (adaptor-related protein complex 2, mu 1 subunit)
- St8sia5 (ST8 alpha-N-acetyl-neuraminide alpha-2,8-sialyltransferase 5)
- Kcnj2 (potassium inwardly-rectifying channel, subfamily J, member 2)
- Lamc1 (laminin, gamma 1)
- Cbx7 (chromobox 7)
- Fat4 (FAT atypical cadherin 4)
- Ppp1r16b (protein phosphatase 1, regulatory subunit 16B)
- Rho (rhodopsin)
- Dcaf7 (DDB1 and CUL4 associated factor 7)
- Wdr82 (WD repeat domain containing 82)
- Mmp19 (matrix metallopeptidase 19)
- Snx27 (sorting nexin family member 27)
- Camta1 (calmodulin binding transcription activator 1)
- Adap1 (ArfGAP with dual PH domains 1)
- Atp5pb (ATP synthase peripheral stalk-membrane subunit b)
- Etv1 (ets variant 1)
- Erbb4 (erb-b2 receptor tyrosine kinase 4)
- Lars2 (leucyl-tRNA synthetase, mitochondrial)
- Cilp (cartilage intermediate layer protein, nucleotide pyrophosphohydrolase)
- N4bp3 (NEDD4 binding protein 3)
- C1galt1 (core 1 synthase, glycoprotein-N-acetylgalactosamine 3-beta-galactosyltransferase, 1)
- Crtc2 (CREB regulated transcription coactivator 2)
- Mllt11 (myeloid/lymphoid or mixed-lineage leukemia; translocated to, 11)
- Zcchc24 (zinc finger, CCHC domain containing 24)
- Tcf4 (transcription factor 4)
- Baz2a (bromodomain adjacent to zinc finger domain, 2A)
- Psd4 (pleckstrin and Sec7 domain containing 4)
- Tmem240 (transmembrane protein 240)
- Cnot6 (CCR4-NOT transcription complex, subunit 6)

microRNA family: miR-193-3p
